Disease: pseudohypoaldosteronism
Species: Danio rerio
Database: Alliance of Genome Resources disease annotations
Description: A heterogeneous group of disorders characterized by renal electrolyte transport dysfunctions. Congenital forms are rare autosomal disorders characterized by neonatal hypertension, HYPERKALEMIA, increased RENIN activity and ALDOSTERONE concentration. The Type I features HYPERKALEMIA with sodium wasting; Type II, HYPERKALEMIA without sodium wasting. Pseudohypoaldosteronism can be the result of a defective renal electrolyte transport protein or acquired after KIDNEY TRANSPLANTATION.
Identifier: DOID:4479
Synonyms: familial hyperpotassemia and hypertension; Familial Hypertensive Hyperkalemia; Familial Hypertensive Hyperkalemias; Pseudohypoaldosteronisms
Parent terms: is a renal tubular transport disease
Child terms with annotated genes: autosomal dominant pseudohypoaldosteronism type 1 (1)
Evidence codes: IEA electronic annotation

Associated genes (11):
- wnk4b (WNK lysine deficient protein kinase 4b): implicated via orthology, IEA based on WNK4 (Hsa), Wnk4 (Mmu)
- stk39 (serine threonine kinase 39): implicated via orthology, IEA based on Stk39 (Mmu)
- cul3b (cullin 3b): implicated via orthology, IEA based on CUL3 (Hsa), Cul3 (Mmu)
- cul3a (cullin 3a): implicated via orthology, IEA based on CUL3 (Hsa), Cul3 (Mmu)
- wnk1b (WNK lysine deficient protein kinase 1b): implicated via orthology, IEA based on WNK1 (Hsa), Wnk (Dme), wnk-1 (Cel)
- wnk3 (WNK lysine deficient protein kinase 3): implicated via orthology, IEA based on Wnk (Dme), wnk-1 (Cel)
- wnk4a (WNK lysine deficient protein kinase 4a): implicated via orthology, IEA based on WNK4 (Hsa), Wnk (Dme), Wnk4 (Mmu), wnk-1 (Cel)
- klhl3 (kelch like family member 3): implicated via orthology, IEA based on KLHL3 (Hsa), Klhl3 (Mmu)
- wnk1a (WNK lysine deficient protein kinase 1a): implicated via orthology, IEA based on WNK1 (Hsa)
- nr3c2 (nuclear receptor subfamily 3, group C, member 2): implicated via orthology, IEA based on NR3C2 (Hsa)
- wnk2 (WNK lysine deficient protein kinase 2): implicated via orthology, IEA based on Wnk (Dme), wnk-1 (Cel)
